frontotemporal dementia
Xenopus laevis, Alliance of Genome Resources disease annotations

A dementia characterized by progressive neuronal loss predominantly involving the frontal and/or temporal lobes of the brain resulting in a gradual and progressive decline in behavior or language.

Identifier: DOID:9255
Synonyms: DDPAC; disinhibition dementia parkinsonism amyotrophy complex; Disinhibition Dementia Parkinsonism Amytrophy Complex; Familial Pick's Disease; Familial Pick Disease; FLDEM
Parent terms: is a basal ganglia disease; is a Frontotemporal Lobar Degeneration
Child terms with annotated genes: inclusion body myopathy with Paget disease of bone and frontotemporal dementia (11); frontotemporal dementia 1 (4); amyotrophic lateral sclerosis type 6 (2); frontotemporal dementia 2 (3); Pick's disease (19); Frontotemporal Dementia and/or Amyotrophic Lateral Sclerosis (10)
Evidence codes: IEA electronic annotation

Associated genes (14):
- bace2.S (beta-secretase 2 S homeolog): marker via orthology, IEA based on BACE2 (Hsa)
- tardbp.L (TAR DNA binding protein L homeolog): implicated via orthology, IEA based on TARDBP (Hsa)
- fus.S (FUS RNA binding protein S homeolog): implicated via orthology, IEA based on FUS (Hsa)
- mapt.S (microtubule associated protein tau S homeolog): implicated via orthology, IEA based on MAPT (Hsa)
- nefl.S (neurofilament light chain S homeolog): marker via orthology, IEA based on NEFL (Hsa)
- fus.L (FUS RNA binding protein L homeolog): implicated via orthology, IEA based on FUS (Hsa)
- mapt.L (microtubule associated protein tau L homeolog): implicated via orthology, IEA based on MAPT (Hsa)
- bace2.L (beta-secretase 2 L homeolog): marker via orthology, IEA based on BACE2 (Hsa)
- chmp2b.S (charged multivesicular body protein 2B S homeolog): implicated via orthology, IEA based on CHMP2B (Hsa)
- tardbp.S (TAR DNA binding protein S homeolog): implicated via orthology, IEA based on TARDBP (Hsa)
- lrrk2.L (leucine-rich repeat kinase 2 L homeolog): marker via orthology, IEA based on LRRK2 (Hsa)
- nefl.L (neurofilament light chain L homeolog): marker via orthology, IEA based on NEFL (Hsa)
- grn.L (granulin L homeolog): implicated via orthology, IEA based on GRN (Hsa)
- chmp2b.L (charged multivesicular body protein 2B L homeolog): implicated via orthology, IEA based on CHMP2B (Hsa)

Further genes annotated to more specific terms (32):
hnmt.S, sncb.L, chchd10.L, tnf.L, creb1.S, anxa11.S, tbk1.L, egf.L, vcp.S, psen1.L, atf2.L, fos.S, sncb.S, snca.S, sqstm1.L, map2k6.L, fos.L, tnf.S, creb1.L, c1h9orf72p.S, hnrnpa1.S, hnmt.L, hnrnpa2b1.L, psen1.S, hnrnpa2b1.S,
hnrnpa1.L, snca.L, anxa11.L, vcp.L, atf2.S, tbk1.S, c1h9orf72.L
